Organism: Homo sapiens
Source: Rat Genome Database disease ontology annotations
Evidence codes: IAGP association of genotype and phenotype

Genes annotated directly (1):
- B3GALT6 (beta-1,3-galactosyltransferase 6): IAGP from ClinVar PMID:23664117; IAGP from ClinVar PMID:25741868; IAGP from ClinVar PMID:28492532

Further genes annotated to more specific terms (2):
EXOC6B, KIF22

Disease: spondyloepimetaphyseal dysplasia with joint laxity
A spondyloepimetaphyseal dysplasia characterized by spinal abnormalities and gross articular hypermobility.
Identifier: DOID:0112197
Synonyms: PRIMARY BONE DYSPLASIA WITH MULTIPLE JOINT DISLOCATIONS; SEMDJL
Parent terms: is a spondyloepimetaphyseal dysplasia; is a Bone Fractures; is a Joint Dislocations; is a Joint Instability
Child terms with annotated genes: spondyloepimetaphyseal dysplasia with joint laxity type 1 (1); spondyloepimetaphyseal dysplasia with joint laxity type 2 (1); spondyloepimetaphyseal dysplasia with joint laxity type 3 (1)
